Organism: Homo sapiens
Source: miEAA, NPInter mature

microRNAs (17):
hsa-miR-106a-3p hsa-miR-106b-3p hsa-miR-142-3p hsa-miR-146a-3p hsa-miR-146b-5p hsa-miR-155-3p hsa-miR-18a-3p hsa-miR-18b-5p hsa-miR-20b-3p hsa-miR-340-5p hsa-miR-369-3p hsa-miR-4735-5p hsa-miR-519d-3p hsa-miR-526b-3p hsa-miR-5590-3p hsa-miR-7153-5p hsa-miR-93-3p

microRNA set: CFH
